Iduronate 2-sulfatase (IDS)
Therapeutic Target Database, successful target

Gene: IDS
Synonyms: Idursulfase; Iduronate 2sulfatase 14 kDa chain; IDS; AlphaLiduronate sulfate sulfatase
Class: Sulfuric ester hydrolase
EC number: EC 3.1.6.13
Function: Required for the lysosomal degradation ofheparan sulfate and dermatan sulfate.

Drugs by highest clinical status
Approved: Idursulfase (modulator)
Phase 3: Recombinant human iduronate-2-sulfatase (modulator)
Phase 2/3: DNL310
Phase 1/2: RGX-121; SB-913
